Transcription factor: Sall1 (spalt like transcription factor 1)
Species: Mus musculus
Database: TransmiR v3, ChIP-seq

Level 1: binding at a predicted promoter (31):
- mmu-mir-101c
- mmu-mir-12180
- mmu-mir-150
- mmu-mir-1894
- mmu-mir-22
- mmu-mir-3062
- mmu-mir-3084-1
- mmu-mir-3473g
- mmu-mir-350
- mmu-mir-3971
- mmu-mir-5113
- mmu-mir-5129
- mmu-mir-6399
- mmu-mir-6541
- mmu-mir-6546
- mmu-mir-6896
- mmu-mir-6928
- mmu-mir-6934
- mmu-mir-6961
- mmu-mir-697
- mmu-mir-6973a
- mmu-mir-6980
- mmu-mir-6981
- mmu-mir-6999
- mmu-mir-7023
- mmu-mir-7054
- mmu-mir-7087
- mmu-mir-7115
- mmu-mir-7118
- mmu-mir-7663
- mmu-mir-8098

Level 2: binding at a promoter supported by high-throughput data (7):
mmu-mir-6359, mmu-mir-342, mmu-mir-7676-1, mmu-mir-7676-2, mmu-mir-6990, mmu-mir-223, mmu-mir-6983
